Organism: Drosophila melanogaster
Source: Alliance of Genome Resources disease annotations
Evidence codes: IEA electronic annotation

Associated genes (1):
- PolG2 (DNA polymerase gamma subunit 2): implicated via orthology, IEA based on POLG2 (Hsa)

Disease: mitochondrial DNA depletion syndrome 16B
A mitochondrial DNA depletion syndrome characterized by childhood onset of progressive neuroophthalmic manifestation including optic atrophy, mixed polyneuropathy, spinal and cerebellar ataxia and generalized chorea that has material basis in homozygous mutation in the POLG2 gene on chromosome 17q23.
Identifier: DOID:0070447
Synonyms: MITOCHONDRIAL DNA DEPLETION SYNDROME 16B (NEUROOPHTHALMIC TYPE); MTDPS16B
Parent terms: is a autosomal recessive disease; is a mitochondrial DNA depletion syndrome; is a choreatic disease; is a polyneuropathy; is a optic atrophy; is a Spinocerebellar Ataxias
